Organism: Homo sapiens
Source: Harmonizome dataset GAD Gene-Disease Associations
Set type: disease
Association: gene-disease associations curated from genetic association studies
Measurement: genetic association by data aggregation from genome-wide association and other genetic association studies

Genes (115):
HLA-DQB1 APOC3 HMGCR SELP FCGR3B LCAT LMAN1 ITGA3 APOA1 APOB CYP7A1 PON1 PLA2G7 PROCR ABCA1 TNFRSF11B IL18R1 TLR4 PECAM1 MMP9 FABP2 THBD LDLR CRP BCHE
VDR IRS1 AGT ITGA2B ICAM1 INSR CETP EDN1 NOS3 CST3 F2 F5 TLR9 KL F7 ESR2 SELL LTA SELPLG LRP1 CYP11B2 ESR1 CYBA PPARG IL18RAP
ABCC6 SELE IFNGR2 TLR2 APOA4 CCR5 PON2 MMP1 IFNG VWF LMNA ABO FGB IL18 OLR1 ACE CYP2J2 VEGFA CCL5 BHMT APOC1 LIPC SCARB1 NR3C1 ITGB3
NOS2 PPARA ADIPOQ APOA5 CXCL16 SERPINE1 BDKRB2 TAF1 HLA-DRB1 MMP3 CMA1 IL10 PON3 PPARD GPX1 GNB3 FCGR3A CYP19A1 CX3CR1 HP MMP2 HMOX1 AGTR1 GCLM IL18BP
EPHX2 BDKRB1 CXCL12 CCL2 MTHFR IFNGR1 APOE RENBP CD14 CYP17A1 PLAT TNF LPL FCGR2A F12

Set: atherosclerosis, coronary
disease cluster belonging to disease group cardiovascular (Genetic Association Database)
